GO term: Leydig cell proliferation
Species: Mus musculus
Database: Gene Ontology annotations
Description: The multiplication or reproduction of Leydig cells, resulting in the expansion of a cell population. Leydig cells are interstitial cells located adjacent to the seminiferous tubules in the testis which produce testosterone.
Identifier: GO:0160024
Parent terms: is a cell population proliferation
Aspect: biological process
Evidence codes: ISS sequence or structural similarity

Genes annotated directly (1):
- Nmb (neuromedin B): involved in, ISS
